Esrrb (estrogen related receptor, beta) (part 3 of 4)
Mus musculus, TFLink, small- and large-scale evidence

Targets, continued:
Mief2, Mier1, Mier2, Mif, Mif4gd, Miga2, Milr1, Minar1, Mindy1, Mindy2, Mindy3, Mink1, Mios, Miox, Mipol1, Mis18bp1, Misp3, Mitd1, Mitf, Mix23, Mkks, Mkln1, Mknk2, Mkrn1, Mkrn3,
Mks1, Mkx, Mlana, Mlec, Mlf1, Mlf2, Mlh1, Mlh3, Mlip, Mlkl, Mllt1, Mllt10, Mllt11, Mllt3, Mllt6, Mlxip, Mlxipl, Mlycd, Mmaa, Mmab, Mmachc, Mmadhc, Mme, Mmel1, Mmgt2,
Mmp11, Mmp14, Mmp15, Mmp16, Mmp17, Mmp23, Mmp24, Mmp28, Mmp9, Mms22l, Mn1, Mnat1, Mndal, Mnmip1, Mnt, Mnx1, Moap1, Mob1a, Mob1b, Mob2, Mob3a, Mob3c, Mob4, Mobp, Mocos,
Mocs1, Mocs2, Mog, Mogat1, Mogat2, Mogs, Mok, Mon1a, Mon2, Morc2a, Morc2b, Morc4, Morf4l1, Morf4l2, Morn2, Morn3, Morn5, Mosmo, Mospd1, Mospd3, Mov10, Moxd1, Mpc1, Mpc2, Mpdz,
Mpeg1, Mphosph10, Mphosph9, Mpi, Mpl, Mplkip, Mplkipl1, Mpnd, Mpp2, Mpp3, Mpp7, Mpped2, Mprip, Mpst, Mpv17, Mpv17l, Mpv17l2, Mpz, Mpzl1, Mpzl2, Mpzl3, Mras, Mrc2, Mre11a, Mreg,
Mrfap1, Mrgprd, Mrgprg, Mri1, Mrm1, Mrm2, Mrm3, Mro, Mroh1, Mroh2a, Mroh3, Mroh4, Mroh6, Mroh7, Mroh8, Mrpl1, Mrpl10, Mrpl11, Mrpl12, Mrpl13, Mrpl14, Mrpl15, Mrpl16, Mrpl19, Mrpl2,
Mrpl20, Mrpl21, Mrpl22, Mrpl24, Mrpl27, Mrpl28, Mrpl3, Mrpl30, Mrpl32, Mrpl33, Mrpl34, Mrpl35, Mrpl36, Mrpl37, Mrpl38, Mrpl39, Mrpl4, Mrpl40, Mrpl41, Mrpl43, Mrpl44, Mrpl45, Mrpl46, Mrpl47, Mrpl48,
Mrpl50, Mrpl51, Mrpl52, Mrpl53, Mrpl54, Mrpl55, Mrpl57, Mrpl58, Mrps10, Mrps11, Mrps12, Mrps14, Mrps15, Mrps16, Mrps17, Mrps18a, Mrps18b, Mrps18c, Mrps2, Mrps21, Mrps22, Mrps25, Mrps26, Mrps27, Mrps28,
Mrps30, Mrps31, Mrps33, Mrps34, Mrps35, Mrps5, Mrps6, Mrrf, Mrs2, Mrtfa, Mrtfb, Mrto4, Ms4a13, Ms4a19, Ms4a4d, Ms4a5, Msantd1, Msantd2, Msantd3, Msc, Msh2, Msh3, Msh4, Msh5, Msi1,
Msi2, Msl1, Msl3, Msl3l2, Msln, Msmb, Msmo1, Msmp, Msn, Msrb2, Msrb3, Mss51, Mst1, Mst1r, Msto1, Mt-Cyb, Mt1, Mt2, Mta1, Mta2, Mta3, Mtap, Mtarc2, Mtbp, Mtch1,
Mtch2, Mtcl1, Mtcl2, Mtcl3, Mtco1, Mtco2, Mtcp1, Mtdh, Mterf3, Mterf4, Mtf1, Mtf2, Mtfmt, Mtfp1, Mtfr1, Mtfr1l, Mtg1, Mtg2, Mthfd1, Mthfd1l, Mthfd2l, Mthfr, Mthfs, Mthfsd, Mtif2,
Mtln, Mtm1, Mtmr10, Mtmr12, Mtmr14, Mtmr2, Mtmr4, Mtmr9, Mtnap1, Mtnd1, Mtnd2, Mtnd5, Mtnd6, Mto1, Mtor, Mtpap, Mtpn, Mtres1, Mtrex, Mtrf1, Mtrf1l, Mtss1, Mttp, Mturn, Mtus1,
Mtus2, Mtx1, Mtx2, Mtx3, Muc1, Muc13, Muc2, Muc3a, Mul1, Mus81, Mutyh, Mvb12a, Mvb12b, Mvd, Mx2, Mxd3, Mxd4, Mxi1, Mxra8, Myadm, Myadml2, Myb, Mybl2, Mybpc1, Myc,
Mycbp, Mycbp2, Mycbpap, Mycl, Mycn, Myd88, Mydgf, Myef2, Myg1, Myh1, Myh10, Myh14, Myh7, Myh7b, Myh9, Myl12a, Myl12b, Myl2, Myl3, Myl4, Myl6, Myl6b, Myl9, Mylpf, Mymx,
Mynn, Myo10, Myo15b, Myo18a, Myo1b, Myo1c, Myo1d, Myo1g, Myo1h, Myo3a, Myo3b, Myo5a, Myo5b, Myo5c, Myo6, Myo7a, Myo9b, Myog, Myom2, Myom3, Myorg, Mypop, Myrf, Myrip, Myt1l,
Mzf1, Mzt1, N4bp1, N4bp2, N4bp2l1, N4bp2l2, Naa11, Naa12, Naa15, Naa16, Naa20, Naa30, Naa35, Naa40, Naa50, Naa60, Naaa, Nab2, Nabp1, Nabp2, Naca, Nacad, Nacc1, Nacc2, Nadk,
Nadsyn1, Nae1, Naf1, Naga, Nagk, Naglu, Nagpa, Nags, Nampt, Nanog, Nanos1, Nanos3, Nanp, Nans, Nap1l4, Napa, Napepld, Napg, Naprt, Napsa, Narf, Nars2, Nasp, Nat10, Nat8f1,
Nat8f2, Nat8f3, Nat8f4, Nat8l, Nat9, Nav1, Nav2, Nav3, Naxd, Naxe, Nbdy, Nbea, Nbeal1, Nbeal2, Nbl1, Nbr1, Ncald, Ncam1, Ncam2, Ncan, Ncapd2, Ncapg, Ncaph, Ncaph2, Ncbp1,
Ncbp2, Ncbp3, Ncdn, Nceh1, Ncf4, Nck1, Nck2, Nckap5, Nckap5l, Nckipsd, Ncln, Ncmap, Ncoa1, Ncoa2, Ncoa4, Ncoa5, Ncoa6, Ncoa7, Ncor2, Ncs1, Ncstn, Ndc1, Ndc80, Ndel1, Ndfip2,
Ndnf, Ndor1, Ndrg1, Ndrg3, Ndrg4, Ndst3, Ndufa1, Ndufa10, Ndufa11, Ndufa12, Ndufa13, Ndufa3, Ndufa5, Ndufa6, Ndufa7, Ndufa9, Ndufab1, Ndufaf1, Ndufaf3, Ndufaf4, Ndufaf5, Ndufaf6, Ndufaf7, Ndufaf8, Ndufb10,
Ndufb2, Ndufb4, Ndufb5, Ndufb6, Ndufb7, Ndufb8, Ndufb9, Ndufc1, Ndufc2, Ndufs1, Ndufs2, Ndufs3, Ndufs4, Ndufs5, Ndufs6, Ndufs7, Ndufs8, Ndufv1, Ndufv3, Nebl, Necab1, Necab2, Necab3, Necap2, Nectin1,
Nectin2, Nectin3, Nedd1, Nedd4, Nedd4l, Nedd9, Nefh, Nefl, Nefm, Nek11, Nek2, Nek4, Nek6, Nek7, Nek8, Nelfb, Nelfe, Nell1, Nemf, Nemp1, Nemp2, Nenf, Nes, Net1, Neu1,
Neu3, Neurl1a, Neurl1b, Neurl2, Neurl3, Neurl4, Neurod1, Neurog1, Neurog3, Nexn, Nf1, Nf2, Nfasc, Nfat5, Nfe2l1, Nfe2l2, Nfia, Nfib, Nfic, Nfix, Nfkb1, Nfkb2, Nfkbia, Nfkbib, Nfkbid,
Nfkbil1, Nfkbiz, Nfu1, Nfx1, Nfxl1, Nfyb, Nfyc, Ngdn, Ngf, Ngly1, Ngrn, Nherf1, Nherf2, Nhlrc1, Nhlrc2, Nhlrc3, Nhp2, Nhs, Nhsl1, Niban1, Niban2, Nicn1, Nid2, Nif3l1, Nim1k,
Nin, Ninj1, Ninj2, Ninl, Nipa1, Nipa2, Nipal1, Nipal3, Nipsnap1, Nipsnap2, Nipsnap3b, Nisch, Nit2, Nkain1, Nkain2, Nkain4, Nkap, Nkapd1, Nkiras1, Nkiras2, Nkpd1, Nkrf, Nktr, Nkx1-2, Nkx2-1,
Nkx2-2, Nkx2-4, Nkx2-5, Nkx3-1, Nkx6-1, Nkx6-2, Nkx6-3, Nle1, Nlgn2, Nlgn3, Nlk, Nlrc3, Nlrc4, Nlrp10, Nlrp4a, Nlrp4f, Nlrp6, Nlrx1, Nmbr, Nme1, Nme2, Nme3, Nme4, Nme5, Nme6,
Nme7, Nmi, Nmnat1, Nmnat2, Nmnat3, Nmrk1, Nmt1, Nmt2, Nmur1, Nnmt, Noa1, Noazfp, Nob1, Noc3l, Noc4l, Noct, Nod2, Nodal, Nol10, Nol11, Nol4, Nol4l, Nol8, Nol9, Nom1,
Nomo1, Nono, Nop10, Nop14, Nop16, Nop2, Nop53, Nop56, Nop58, Nop9, Nos1, Nos1ap, Nosip, Notch1, Notch4, Nova1, Nova2, Nox4, Noxo1, Npas2, Npat, Npbwr1, Npc1, Npcd, Npdc1,
Npepl1, Npepps, Nphp1, Nphp3, Nphs1, Npl, Nploc4, Npnt, Nppa, Nppb, Npr1, Npr2, Npr3, Nprl3, Npsr1, Nptx2, Nptxr, Npy1r, Npy2r, Nqo1, Nqo2, Nr0b1, Nr0b2, Nr1d1, Nr1h2,
Nr1h3, Nr1h4, Nr2c1, Nr2c2, Nr2e1, Nr2f1, Nr2f2, Nr2f6, Nr3c2, Nr4a1, Nr4a2, Nr4a3, Nr5a1, Nr5a2, Nr6a1, Nrarp, Nras, Nrbf2, Nrbp1, Nrdc, Nrde2, Nrep, Nrf1, Nrg2, Nrg4,
Nrip1, Nrip3, Nrm, Nrn1, Nrn1l, Nrp1, Nrp2, Nrros, Nrsn2, Nrtn, Nrxn1, Nrxn2, Nrxn3, Nsa2, Nsd2, Nsd3, Nsdhl, Nsfl1c, Nsg2, Nsl1, Nsmaf, Nsmce1, Nsmce2, Nsmce3, Nsmce4a,
Nsmf, Nsun2, Nsun3, Nsun4, Nsun5, Nsun6, Nsun7, Nt5c, Nt5c2, Nt5c3, Nt5c3b, Nt5dc1, Nt5dc3, Nt5e, Nt5m, Ntaq1, Nthl1, Ntm, Ntn1, Ntn3, Ntn4, Ntng2, Ntrk1, Nuak1, Nuak2,
Nub1, Nubp1, Nubp2, Nubpl, Nucb1, Nucb2, Nucks1, Nudc, Nudcd1, Nudcd2, Nudcd3, Nudt1, Nudt12, Nudt13, Nudt16, Nudt16l1, Nudt17, Nudt18, Nudt19, Nudt2, Nudt22, Nudt3, Nudt4, Nudt5, Nudt6,
Nudt8, Nudt9, Nuf2, Nufip2, Numb, Numbl, Nup133, Nup153, Nup155, Nup160, Nup188, Nup205, Nup210, Nup210l, Nup214, Nup35, Nup43, Nup50, Nup54, Nup62cl, Nup88, Nupr1, Nupr2, Nus1, Nvl,
Nwd1, Nwd2, Nxf1, Nxnl1, Nxpe2, Nxpe3, Nxpe5, Nxph1, Nxph3, Nxph4, Nxt1, Nxt2, Nyap1, Nynrin, Oaf, Oard1, Oas1a, Oas1c, Oas1d, Oas1e, Oas1g, Oasl1, Oat, Oaz1, Oaz2,
Obsl1, Ocel1, Ociad1, Ocln, Ocrl, Odad1, Odad3, Odad4, Odc1, Odf2, Odf2l, Odr4, Ofd1, Oga, Ogdh, Ogdhl, Ogfod2, Ogfr, Ogfrl1, Ogn, Ogt, Olfm1, Olfml2a, Olfml2b, Olfml3,
Olfr13, Olig1, Olig3, Onecut3, Opa1, Opa3, Opcml, Ophn1, Oplah, Oprd1, Optc, Optn, Or10ad1, Or10ad1b, Or10ad1c, Or10am5, Or10v9, Or11a4, Or13c25, Or13p8, Or2ah1, Or2b11, Or2d4, Or2f1b, Or2i1,
Or2t43, Or2t47, Or2t49, Or4a47, Or4b1b, Or4d5, Or4f52, Or4p19, Or4x6, Or51f1d, Or52n4, Or5an6, Or6p1, Or8b8, Or8g19, Or8s8, Or8u8, Or9g4b, Or9s15, Orai1, Orc1, Orc2, Orc3, Orc4, Orc5,
Ormdl1, Ormdl2, Ormdl3, Os9, Osbp, Osbp2, Osbpl10, Osbpl1a, Osbpl2, Osbpl5, Osbpl6, Osbpl7, Osbpl8, Osbpl9, Oscar, Oscp1, Oser1, Osgepl1, Osm, Osmr, Osr2, Ost4, Ostm1, Otoa, Otogl,
Otop1, Otop2, Otos, Otp, Otub1, Otub2, Otud1, Otud3, Otud4, Otud5, Otud6b, Otud7a, Otud7b, Otulin, Otulinl, Ovol2, Oxa1l, Oxct1, Oxld1, Oxnad1, Oxr1, Oxsm, Oxsr1, Oxt, P2rx3,
P2rx4, P2rx5, P2rx6, P2rx7, P2ry2, P2ry6, P3h1, P3h2, P3h4, P4ha1, P4ha2, P4ha3, P4htm, Pa2g4, Pabir2, Pabpc1, Pabpc4, Pacc1, Pacrg, Pacrgl, Pacs1, Pacsin1, Pacsin2, Pacsin3, Padi2,
Padi3, Padi4, Padi6, Paf1, Pafah1b1, Pafah1b2, Pafah1b3, Pafah2, Pag1, Pagr1a, Pagr1b, Paics, Paip2, Paip2b, Pak1ip1, Pak4, Pak6, Pakap, Palb2, Pald1, Palld, Palm3, Pals1, Pals2, Pam,
Pam16, Pan2, Pan3, Pank1, Pank2, Pank3, Pank4, Paox, Papola, Papolb, Papolg, Papss1, Paqr3, Paqr4, Paqr5, Paqr6, Paqr7, Paqr9, Pard3, Pard6a, Pard6b, Parg, Park7, Parl, Parp10,
Parp11, Parp12, Parp16, Parp2, Parp3, Parp4, Parp6, Pars2, Parva, Pask, Pate2, Patj, Patl1, Patl2, Patz1, Pawr, Pax1, Pax2, Pax5, Pax6, Pax7, Pax8, Pax9, Paxbp1, Paxip1,
Paxx, Pbdc1, Pbk, Pbld1, Pbld2, Pbrm1, Pbx1, Pbx2, Pbx3, Pbx4, Pcbd1, Pcbp1, Pcbp2, Pcbp3, Pcbp4, Pcca, Pccb, Pcdh1, Pcdh10, Pcdh12, Pcdh15, Pcdh17, Pcdh7, Pcdh9, Pcdha11,
Pcdha2, Pcdhb21, Pcdhga1, Pcdhga6, Pcdhga9, Pcdhgc3, Pcdhgc5, Pcf11, Pcgf1, Pcgf2, Pcgf3, Pcgf5, Pcid2, Pcif1, Pclo, Pcmt1, Pcmtd1, Pcmtd2, Pcnp, Pcnx1, Pcnx2, Pcnx3, Pcolce, Pcolce2, Pcp2,
Pcp4l1, Pcsk1n, Pcsk2, Pcsk4, Pcsk7, Pctp, Pcx, Pcyox1l, Pcyt1a, Pcyt1b, Pcyt2, Pdcd10, Pdcd11, Pdcd2l, Pdcd6, Pdcd6ip, Pdcd7, Pdcl2, Pdcl3, Pde10a, Pde11a, Pde3b, Pde4a, Pde4b, Pde4d,
Pde4dip, Pde5a, Pde6d, Pde7a, Pde7b, Pde8a, Pde8b, Pde9a, Pdgfa, Pdgfb, Pdgfc, Pdgfd, Pdgfra, Pdgfrl, Pdha1, Pdhb, Pdhx, Pdia2, Pdia3, Pdia6, Pdik1l, Pdk1, Pdk2, Pdk3, Pdk4,
Pdlim1, Pdlim4, Pdlim5, Pdlim7, Pdp1, Pdp2, Pdpk1, Pdpn, Pdpr, Pdrg1, Pds5a, Pdss1, Pdxdc1, Pdxk, Pdxp, Pdzd11, Pdzd2, Pdzd7, Pdzk1, Pdzrn4, Pea15a, Peak1, Pear1, Pebp1, Pecam1,
Pecr, Peds1, Pef1, Peli1, Pelo, Pelp1, Pemt, Pepd, Pepf, Per2, Per3, Perm1, Perp, Pes1, Pet100, Pet117, Pex1, Pex11a, Pex11b, Pex11g, Pex12, Pex13, Pex16, Pex19, Pex3,
Pex5, Pex6, Pex7, Pfas, Pfdn1, Pfdn5, Pfdn6, Pfkfb1, Pfkfb2, Pfkfb3, Pfkfb4, Pfkl, Pfkm, Pfkp, Pfn1, Pfn2, Pfn4, Pgam2, Pgam5, Pgap2, Pgap3, Pgap4, Pgap6, Pgbd1, Pgbd5,
Pgd, Pgf, Pgghg, Pgk1, Pgls, Pglyrp1, Pgm1, Pgm2, Pgm2l1, Pgpep1, Pgrmc1, Pgs1, Phactr1, Phactr2, Phactr3, Phactr4, Phax, Phb1, Phb2, Phc2, Phc3, Pheta1, Pheta2, Phf1, Phf10,
Phf12, Phf13, Phf14, Phf2, Phf20, Phf20l1, Phf21a, Phf23, Phf24, Phf3, Phf5a, Phf6, Phf7, Phf8, Phgdh, Phip, Phka1, Phka2, Phkg1, Phlda1, Phlda3, Phldb1, Phldb2, Phlpp1, Phlpp2,
Phospho1, Phospho2, Phox2a, Phox2b, Phpt1, Phrf1, Phtf1, Phtf2, Phyh, Phyhd1, Phyhip, Phyhipl, Phykpl, Pi4ka, Pi4kb, Pianp, Pias1, Pias2, Pias3, Pias4, Picalm, Pick1, Pidd1, Pierce2, Piezo1,
Piezo2, Pif1, Piga, Pigb, Pigc, Pigg, Pigh, Pigk, Pigl, Pigm, Pign, Pigo, Pigp, Pigq, Pigr, Pigt, Pigu, Pigv, Pigw, Pigx, Pigyl, Pigz, Pih1d1, Pih1d2, Pik3ap1,
Pik3c2a, Pik3c2b, Pik3ca, Pik3cd, Pik3ip1, Pik3r1, Pik3r2, Pik3r4, Pik3r5, Pikfyve, Pim2, Pim3, Pimreg, Pin1, Pin1rt1, Pink1, Pinx1, Pip4k2a, Pip4k2b, Pip4p1, Pip4p2, Pip5k1a, Pip5kl1, Pipox, Pir,
Pisd, Pithd1, Pitpnb, Pitpnc1, Pitpnm1, Pitpnm2, Pitpnm3, Pitrm1, Pitx1, Pitx2, Pitx3, Pkd1, Pkd2, Pkd2l1, Pkdcc, Pkdrej, Pkhd1l1, Pkia, Pkmyt1, Pkn1, Pkn2, Pkn3, Pknox1, Pknox2, Pkp2,
Pkp3, Pkp4, Pla2g10, Pla2g12b, Pla2g15, Pla2g2c, Pla2g4a, Pla2g4b, Pla2g4e, Pla2g4f, Pla2g5, Pla2g6, Pla2g7, Pla2r1, Plaa, Plaat1, Plaat3, Plac1, Plac8, Plag1, Plagl1, Plagl2, Plau, Plaur, Plb1,
Plbd1, Plcb1, Plcb2, Plcb3, Plcb4, Plcd1, Plcd4, Plce1, Plcg1, Plch1, Plcl1, Plcl2, Plcxd1, Plcxd2, Pld1, Pld3, Pld6, Plec, Plek2, Plekha1, Plekha2, Plekha3, Plekha4, Plekha5, Plekha6,
Plekha7, Plekha8, Plekhb1, Plekhb2, Plekhd1, Plekhf1, Plekhf2, Plekhg1, Plekhg2, Plekhg3, Plekhg4, Plekhg5, Plekhh1, Plekhh2, Plekhh3, Plekhm1, Plekhm2, Plekhm3, Plekhs1, Plgrkt, Plin2, Plin3, Plin5, Plk1, Plk2,
Plk4, Plod1, Plod2, Plod3, Plp1, Plp2, Plpbp, Plpp2, Plpp3, Plpp5, Plpp6, Plpp7, Plppr1, Plppr2, Plppr3, Pls3, Plscr1, Plscr2, Plscr3, Plscr4, Pltp, Plxdc1, Plxdc2, Plxna1, Plxna2,
Plxna3, Plxna4, Plxnb1, Plxnd1, Pm20d1, Pm20d2, Pmepa1, Pmf1, Pmis2, Pml, Pmm1, Pmm2, Pmp22, Pmpca, Pmpcb, Pms1, Pmvk, Pnkd, Pnkp, Pnldc1, Pnma1, Pnma8b, Pnn, Pno1, Pnp,
Pnp2, Pnpla2, Pnpla7, Pnpla8, Pnpo, Pnrc1, Poc1a, Podn, Podnl1, Podxl2, Pofut1, Poglut1, Poglut2, Pogz, Pola1, Pola2, Polb, Pold1, Pold3, Poldip3, Pole, Pole4, Polg, Polg2, Polh,
Poli, Polk, Polm, Poln, Polq, Polr1a, Polr1b, Polr1c, Polr1d, Polr1e, Polr1g, Polr2a, Polr2b, Polr2c, Polr2d, Polr2f, Polr2g, Polr2h, Polr2i, Polr2j, Polr2k, Polr2m, Polr3a, Polr3b, Polr3c,
Polr3d, Polr3e, Polr3f, Polr3gl, Polrmt, Pom121l2, Pomgnt1, Pomgnt2, Pomk, Pomp, Pomt1, Pon2, Pon3, Pop4, Pop5, Pop7, Popdc1, Popdc2, Popdc3, Por, Porcn, Postn, Pot1a, Pot1b, Pou2af3,
Pou2f1, Pou2f2, Pou5f1, Pou6f1, Ppa1, Ppa2, Ppan, Ppara, Ppard, Ppargc1b, Ppat, Ppbp, Ppcdc, Ppcs, Ppdpf, Ppef1, Ppfia1, Ppfia3, Ppfibp1, Ppfibp2, Pphln1, Ppia, Ppib, Ppid, Ppie,
Ppif, Ppig, Ppih, Ppil1, Ppil4, Ppil6, Ppip5k1, Ppip5k2, Ppl, Ppm1a, Ppm1b, Ppm1d, Ppm1e, Ppm1h, Ppm1j, Ppm1k, Ppm1m, Ppme1, Ppp1ca, Ppp1cb, Ppp1cc, Ppp1r10, Ppp1r11, Ppp1r12a, Ppp1r12b,
Ppp1r12c, Ppp1r13b, Ppp1r13l, Ppp1r14a, Ppp1r14b, Ppp1r14d, Ppp1r15a, Ppp1r15b, Ppp1r16a, Ppp1r16b, Ppp1r18, Ppp1r1a, Ppp1r1b, Ppp1r2, Ppp1r21, Ppp1r26, Ppp1r35, Ppp1r36, Ppp1r36dn, Ppp1r37, Ppp1r3b, Ppp1r3c, Ppp1r3e, Ppp1r3f, Ppp1r3g,
Ppp1r42, Ppp1r7, Ppp1r8, Ppp1r9a, Ppp1r9b, Ppp2ca, Ppp2cb, Ppp2r1a, Ppp2r1b, Ppp2r2a, Ppp2r2b, Ppp2r2c, Ppp2r2d, Ppp2r3a, Ppp2r3c, Ppp2r3d, Ppp2r5a, Ppp2r5b, Ppp2r5c, Ppp2r5d, Ppp2r5e, Ppp3ca, Ppp3cc, Ppp3r1, Ppp4r1,
Ppp4r3a, Ppp4r3b, Ppp5c, Ppp6c, Ppp6r1, Ppp6r3, Pprc1, Ppt1, Ppt2, Pptc7, Pradc1, Praf2, Pramel12, Pramel13, Pramel7, Prc1, Prcd, Prcp, Prdm1, Prdm10, Prdm11, Prdm12, Prdm13, Prdm14, Prdm15,
Prdm16, Prdm2, Prdm5, Prdm9, Prdx1, Prdx2, Prdx4, Prdx5, Prdx6, Preb, Prelid2, Prelid3b, Prep, Prepl, Prex1, Prex2, Prg2, Prg4, Prickle1, Prickle2, Prickle3, Prickle4, Prim2, Prima1, Primpol,
Prkaa1, Prkaa2, Prkaca, Prkacb, Prkag1, Prkag2, Prkar1b, Prkar2a, Prkar2b, Prkca, Prkce, Prkcg, Prkch, Prkci, Prkcq, Prkcsh, Prkcz, Prkd2, Prkd3, Prkg1, Prkg2, Prkra, Prkrip1, Prkx, Prl2c3,
Prl3b1, Prl6a1, Prlr, Prm2, Prmt2, Prmt3, Prmt6, Prmt7, Prmt8, Prmt9, Prn, Prnp, Prob1, Proc, Proca1, Procr, Prokr1, Prokr2, Prop1, Prorp, Pros1, Proser1, Prpf18, Prpf3, Prpf38b,
Prpf4, Prpf40a, Prpf40b, Prpf4b, Prpf6, Prph2, Prps1, Prps1l3, Prps2, Prpsap1, Prpsap2, Prr11, Prr13, Prr14, Prr14l, Prr15l, Prr16, Prr23a1, Prr23a3, Prr3, Prr5, Prr5l, Prrc1, Prrc2a, Prrc2b,
Prrc2c, Prrg1, Prrg2, Prrg3, Prrg4, Prrt1, Prrt2, Prrt3, Prrx1, Prrx2, Prss16, Prss27, Prss32, Prss34, Prss35, Prss36, Prss42, Prss48, Prss53, Prss54, Prtn3, Prune1, Prx, Prxl2a, Prxl2c,
Psap, Psat1, Psca, Psd, Psd2, Psd3, Psd4, Psen1, Psen2, Psg19, Psg25, Pskh1, Psma2, Psma3, Psma4, Psma6, Psma7, Psmb10, Psmb11, Psmb2, Psmb3, Psmb4, Psmb6, Psmb7, Psmb8,
Psmb9, Psmc2, Psmc3, Psmc3ip, Psmc4, Psmc6, Psmd1, Psmd11, Psmd12, Psmd13, Psmd14, Psmd2, Psmd3, Psmd5, Psmd8, Psmd9, Psme1, Psme3, Psme3ip1, Psmg1, Psmg3, Psors1c2, Pspc1, Psph, Psrc1,
Pstk, Pstpip1, Ptbp1, Ptbp2, Ptcd1, Ptcd2, Ptcd3, Ptch1, Ptch2, Ptchd3, Ptchd4, Ptcra, Ptdss1, Ptdss2, Pter, Ptf1a, Ptgdr2, Ptger1, Ptges, Ptges2, Ptges3, Ptges3l, Ptgfr, Ptgfrn, Ptgr1,
Ptgr2, Ptgs1, Ptgs2, Pth1r, Ptk7, Ptma, Ptms, Ptov1, Ptp4a1, Ptp4a2, Ptp4a3, Ptpa, Ptpn12, Ptpn13, Ptpn14, Ptpn18, Ptpn21, Ptpn22, Ptpn23, Ptpn3, Ptpn4, Ptpn5, Ptpn6, Ptpn7, Ptpn9,
Ptpra, Ptprc, Ptprcap, Ptprd, Ptpre, Ptprf, Ptprg, Ptprh, Ptprj, Ptprk, Ptprm, Ptprr, Ptpru, Ptprz1, Ptrh1, Ptrh2, Ptrhd1, Pts, Pttg1, Pttg1ip, Pum1, Pum2, Pum3, Pura, Purb,
Purg, Pus1, Pus10, Pus3, Pus7, Pus7l, Pvalb, Pvr, Pwp1, Pwwp2a, Pxdc1, Pxdn, Pxk, Pxmp2, Pxn, Pxt1, Pxylp1, Pycard, Pycr2, Pygb, Pygl, Pygm, Pygo1, Pygo2, Pym1,
Pyroxd1, Pyroxd2, Pyurf, Qars1, Qdpr, Qng1, Qprt, Qrich2, Qrsl1, Qsox1, Qsox2, Qtgal, Qtman, Qtrt1, Qtrt2, R3hcc1, R3hcc1l, R3hdm1, R3hdm2, Rab10, Rab11a, Rab11b, Rab11fip1, Rab11fip2, Rab11fip3,
Rab11fip4, Rab11fip5, Rab12, Rab13, Rab14, Rab15, Rab1a, Rab1b, Rab21, Rab22a, Rab23, Rab25, Rab27a, Rab28, Rab29, Rab2a, Rab2b, Rab30, Rab31, Rab32, Rab33b, Rab34, Rab35, Rab36, Rab38,
Rab39a, Rab3a, Rab3b, Rab3d, Rab3gap2, Rab3il1, Rab3ip, Rab40b, Rab40c, Rab42, Rab4a, Rab4b, Rab5a, Rab5if, Rab6a, Rabep1, Rabep2, Rabepk, Rabgap1, Rabgap1l, Rabgef1, Rabggtb, Rabif, Rabl2, Rabl3,
Rabl6, Rac1, Rac3, Racgap1, Rack1, Rad1, Rad23a, Rad50, Rad51, Rad51ap1, Rad51b, Rad51c, Rad51d, Rad52, Rad54b, Rad54l, Rad54l2, Rad9a, Rad9b, Radil, Raet1e, Raf1, Rai1, Rai14, Ralb,
Ralgapa1, Ralgapa2, Ralgapb, Ralgds, Ralgps1, Ralgps2, Raly, Ramacl, Ramp2, Ramp3, Ran, Ranbp1, Ranbp17, Ranbp2, Ranbp3, Ranbp9, Rangap1, Rangrf, Rap1a, Rap1b, Rap1gap, Rap1gap2, Rap1gds1, Rap2c, Rapgef1,
Rapgef2, Rapgef3, Rapgef5, Rapgef6, Rapgefl1, Raph1, Rapsn, Rara, Rarb, Rarg, Rars1, Rars2, Rasa2, Rasa3, Rasa4, Rasal1, Rasal2, Rasd1, Rasd2, Rasgef1a, Rasgef1b, Rasgef1c, Rasgrp1, Rasgrp2, Rasgrp3,
Rasl10a, Rasl10b, Rasl11a, Rasl12, Rasl2-9, Rassf1, Rassf10, Rassf2, Rassf3, Rassf6, Rassf7, Rassf8, Rassf9, Raver2, Rb1, Rb1cc1, Rbak, Rbbp4, Rbbp5, Rbbp6, Rbbp7, Rbbp8, Rbbp8nl, Rbck1, Rbfa,
Rbfox2, Rbks, Rbl1, Rbl2, Rbm10, Rbm11, Rbm12, Rbm12b1, Rbm12b2, Rbm15, Rbm17, Rbm18, Rbm19, Rbm25, Rbm26, Rbm27, Rbm28, Rbm34, Rbm38, Rbm39, Rbm4, Rbm41, Rbm43, Rbm44, Rbm47,
Rbm48, Rbm4b, Rbm5, Rbm6, Rbm8a, Rbms1, Rbms2, Rbms3, Rbmx, Rbp2, Rbp7, Rbpj, Rbpjl, Rbpms, Rbpms2, Rbsn, Rbx1, Rcan1, Rcan2, Rcan3, Rcbtb1, Rcc1, Rcc1l, Rcc2, Rccd1,
Rchy1, Rcn1, Rcn2, Rcn3, Rcor1, Rcor2, Rcor3, Rcsd1, Rdh1, Rdh10, Rdh11, Rdh13, Rdh14, Rdh16f1, Rdh16f2, Rdh5, Rdm1, Rdx, Rec114, Rec8, Recql, Recql4, Reep1, Reep2, Reep4,
Reep5, Reep6, Rela, Relb, Relch, Rell1, Rell2, Reln, Relt, Rem1, Renbp, Rep15, Repin1, Reps1, Reps2, Rere, Rerg, Resf1, Rest, Retreg1, Retreg2, Retsat, Rev1, Rev3l, Rexo1,
Rexo2, Rexo4, Rfc1, Rfc2, Rfc4, Rfc5, Rffl, Rfpl4, Rftn1, Rftn2, Rfx1, Rfx4, Rfx5, Rfx8, Rgcc, Rgl2, Rgl3, Rgma, Rgmb, Rgp1, Rgs10, Rgs11, Rgs12, Rgs14, Rgs16,
Rgs17, Rgs19, Rgs2, Rgs20, Rgs3, Rgs5, Rgs6, Rgs7, Rgs7bp, Rgs8, Rgs9, Rgs9bp, Rhbdd2, Rhbdd3, Rhbdf2, Rhbdl1, Rhbdl3, Rhd, Rheb, Rhebl1, Rhno1, Rho, Rhoa, Rhobtb1, Rhobtb2,
Rhobtb3, Rhoc, Rhog, Rhoh, Rhoq, Rhot1, Rhot2, Rhou, Rhov, Rhox6, Rhox9, Rhpn2, Ribc1, Ric1, Ric3, Rictor, Rif1, Rigi, Rilp, Rilpl1, Rimbp2, Rimkla, Rimklb, Rims1, Rims3,
Rin1, Rin2, Rin3, Ring1, Rint1, Riok1, Riok2, Riox2, Ripor3, Ripply1, Ripply2, Rita1, Rlbp1, Rlf, Rlim, Rln3, Rmc1, Rmdn1, Rmdn2, Rmi2, Rmnd1, Rmnd5a, Rmnd5b, Rnase1, Rnase12,
Rnase4, Rnase9, Rnaseh1, Rnaseh2a, Rnaseh2b, Rnaseh2c, Rnasek, Rnasel, Rnd1, Rnd2, Rnd3, Rnf10, Rnf11, Rnf111, Rnf113a1, Rnf114, Rnf115, Rnf121, Rnf122, Rnf123, Rnf125, Rnf126, Rnf128, Rnf13, Rnf130,
Rnf135, Rnf139, Rnf14, Rnf145, Rnf146, Rnf151, Rnf157, Rnf167, Rnf169, Rnf17, Rnf170, Rnf181, Rnf182, Rnf183, Rnf185, Rnf187, Rnf19a, Rnf19b, Rnf2, Rnf20, Rnf207, Rnf208, Rnf213, Rnf214, Rnf216,
Rnf220, Rnf225, Rnf227, Rnf25, Rnf26, Rnf32, Rnf34, Rnf38, Rnf4, Rnf41, Rnf43, Rnf44, Rnf5, Rnf6, Rnf7l, Rnf8, Rnft1, Rnft2, Rnls, Rnmt, Rnpc3, Rnpep, Rnpepl1, Rnps1, Ro60,
Robo2, Robo3, Robo4, Rock2, Rogdi, Rom1, Romo1, Ropn1l, Ror2, Rora, Rorb, Rpa1, Rpain, Rpap1, Rpap2, Rpap3, Rpe, Rpf1, Rpf2, Rpgrip1, Rpgrip1l, Rph3a, Rpia, Rpl10, Rpl10l,
Rpl11, Rpl12, Rpl13, Rpl13a, Rpl14, Rpl15, Rpl18, Rpl19, Rpl21, Rpl22, Rpl22l1, Rpl23, Rpl23a, Rpl24, Rpl27, Rpl27a, Rpl29, Rpl3, Rpl30, Rpl34, Rpl35, Rpl35a, Rpl36-ps4, Rpl36a, Rpl39,
Rpl39l, Rpl3l, Rpl5, Rpl6, Rpl7, Rpl7a, Rpl7l1, Rpl9, Rplp1, Rplp2, Rpn1, Rpn2, Rpp14, Rpp21, Rpp25, Rpp38, Rprd1a, Rprd1b, Rprd2, Rps10, Rps11, Rps12, Rps13, Rps14, Rps16,
Rps18, Rps18-ps6, Rps19, Rps19bp1, Rps2, Rps20, Rps21, Rps23rg1, Rps24, Rps27, Rps27a, Rps27l, Rps28, Rps29, Rps3, Rps3a1, Rps5, Rps6ka1, Rps6ka2, Rps6ka3, Rps6ka4, Rps6ka5, Rps6ka6, Rps6kb1, Rps6kb2,
Rps6kc1, Rps6kl1, Rps8, Rps9, Rpsa, Rptor, Rpusd1, Rpusd2, Rpusd4, Rrad, Rraga, Rragb, Rragd, Rras, Rras2, Rreb1, Rrm2, Rrm2b, Rrn3, Rrp1, Rrp15, Rrp1b, Rrp36, Rrp7a, Rrp8,
Rrp9, Rs1, Rsad1, Rsbn1, Rsbn1l, Rsf1, Rsl1, Rsl1d1, Rsl24d1, Rsph10b, Rsph3a, Rsph3b, Rsph4a, Rsph6a, Rspo1, Rspo2, Rspo3, Rspo4, Rspry1, Rsrc1, Rsrc2, Rsrp1, Rtbdn, Rtel1, Rtf1,
Rtkn, Rtl6, Rtn1, Rtn2, Rtn3, Rtn4, Rtn4ip1, Rtn4r, Rtn4rl1, Rttn, Rubcn, Rufy1, Rufy2, Rufy3, Rufy4, Rundc1, Rundc3a, Rundc3b, Runx1t1, Runx2, Rusc1, Rusc2, Rusf1, Ruvbl1, Ruvbl2,
Rwdd1, Rwdd2b, Rwdd3, Rwdd4a, Rxfp2, Rxra, Rxrb, Rxrg, Rxylt1, Rybp, Ryk, Ryr1, Ryr2, Ryr3, S100a1, S100a10, S100a13, S100a2, S100a3, S100a6, S100b, S100g, S100pbp, S1pr1, S1pr2,
S1pr3, Saal1, Sack1c, Sack1d, Sack1e, Sack1f, Sack1g, Sacm1l, Sacs, Safb, Safb2, Sag, Sall2, Sall4, Samd1, Samd4, Samd5, Samd8, Samhd1, Samtor, Sap30l, Sapcd1, Sar1a, Saraf, Sardh,
Sars1, Sars2, Sart3, Sash1, Sass6, Sat1, Satb1, Satb2, Saxo1, Saxo2, Saxo5, Saysd1, Sbds, Sbf1, Sbk1, Sbk2, Sbno1, Sbno2, Sbp, Sbsn, Sbspon, Scaf1, Scaf11, Scaf4, Scaf8,
Scamp1, Scamp2, Scamp3, Scamp4, Scamp5, Scand1, Scap, Scara5, Scarb1, Scarb2, Scarf2, Scart2, Scd1, Scd2, Scd3, Scel, Scfd1, Scfd2, Scg5, Scgb1b27, Scgb1c1, Scgb2a2, Schip1, Sclt1, Scmh1,
Scml2, Scn1a, Scn1b, Scn2a, Scn4a, Scn4b, Scn8a, Scn9a, Scnm1, Scnn1a, Scnn1g, Sco1, Sco2, Scoc, Scp2, Scp2d1, Scpep1, Scrib, Scrn1, Scrn2, Scrn3, Sct, Sctr, Scube1, Scube2,
Scube3, Scx, Scyl1, Scyl2, Sdad1, Sdc3, Sdc4, Sdcbp2, Sdccag8, Sde2, Sdf2l1, Sdf4, Sdha, Sdhaf2, Sdhaf3, Sdhb, Sdhc, Sdhd, Sdk1, Sdk2, Sds, Sdsl, Sec11a, Sec13, Sec14l1,
Sec14l4, Sec16a, Sec16b, Sec22a, Sec22b, Sec23a, Sec23b, Sec23ip, Sec24a, Sec24b, Sec24c, Sec24d, Sec31a, Sec31b, Sec61a1, Sec61a2, Sec62, Sec63, Secisbp2, Sectm1b, Seh1l, Sel1l, Sel1l3, Selenof, Selenoh,
Selenoi, Selenok, Selenon, Selenoo, Selenop, Selenot, Selenow, Sell, Sem1, Sema3a, Sema3b, Sema3e, Sema3f, Sema4a, Sema4b, Sema4d, Sema4f, Sema4g, Sema5a, Sema5b, Sema6a, Sema6b, Sema6c, Sema7a, Senp1,
Senp2, Senp3, Senp5, Senp6, Senp7, Sephs1, Sephs2, Septin1, Septin10, Septin11, Septin12, Septin2, Septin3, Septin4, Septin5, Septin6, Septin7, Septin9, Serac1, Serbp1, Serf1, Serf2, Sergef, Serhl, Serinc2,
Serinc3, Serinc5, Serp2, Serpina10, Serpina3i, Serpinb1a, Serpinb5, Serpinb6a, Serpinb6b, Serpinb6c, Serpinb8, Serpinb9, Serpinb9b, Serpinc1, Serpine1, Serpinh1, Serpini1, Sertad1, Sertad2, Sertad4, Sertm1, Sestd1, Set, Setd1a, Setd1b
